Organism: Homo sapiens
Source: Gene Ontology annotations
Aspect: biological process
Evidence codes: IEA electronic annotation

Genes annotated directly (2):
- TOMM20 (translocase of outer mitochondrial membrane 20): involved in, IEA
- TNF (tumor necrosis factor): involved in, IEA

Further genes annotated to more specific terms (2):
- PNPLA3 (patatin like domain 3, 1-acylglycerol-3-phosphate O-acyltransferase)
- SIX1 (SIX homeobox 1)

GO term: response to 3,3',5-triiodo-L-thyronine
Any process that results in a change in state or activity of a cell or an organism (in terms of movement, secretion, enzyme production, gene expression, etc.) as a result of a 3,3',5-triiodo-L-thyronine stimulus.
Identifier: GO:1905242
Synonyms: response to Liothyronin; response to Liothyronine; response to Liothyroninum
Parent terms: is a response to amino acid; is a response to nitrogen compound; is a response to oxygen-containing compound
Child terms with annotated genes: cellular response to 3,3',5-triiodo-L-thyronine (2)
